Disease: acromicric dysplasia
Species: Rattus norvegicus
Database: Alliance of Genome Resources disease annotations
Description: An osteochondrodysplasia characterized by autosomal dominant inheritance of severe short stature, short hands and feet, joint limitations, mild facial anomalies, skin thickening, and bone abnormalities including delayed bone age, cone-shaped epiphyses, shortened long tubular bones, and ovoid vertebral bodies that has material basis in heterozygous mutation in FBN1 on 15q21.1.
Identifier: DOID:0111243
Synonyms: ACMICD; acromicric skeletal dysplasia; geleophysic dwarfism
Parent terms: is a osteochondrodysplasia; is a Congenital Limb Deformities
Child terms with annotated genes: geleophysic dysplasia (3)
Evidence codes: IEA electronic annotation

Associated genes (1):
- Fbn1 (fibrillin 1): implicated via orthology, IEA based on FBN1 (Hsa)

Further genes annotated to more specific terms (2):
- Adamtsl2 (ADAMTS-like 2)
- Ltbp3 (latent transforming growth factor beta binding protein 3)
